lipid modification
Mus musculus, Gene Ontology annotations

The covalent alteration of one or more fatty acids in a lipid, resulting in a change in the properties of the lipid.

Identifier: GO:0030258
Parent terms: is a lipid metabolic process
Child terms with annotated genes: lipid hydroxylation (13); lipid oxidation (97); lipid phosphorylation (10); phospholipid dephosphorylation (44); lipid modification by small protein conjugation (1)
Aspect: biological process
Evidence codes: IBA biological aspect of ancestor; IDA direct assay; IMP mutant phenotype

Genes annotated directly (1):
- Fa2h (fatty acid 2-hydroxylase): acts upstream of or within, IDA PMID:15658937; IMP PMID:18815260

Genes annotated directly: involved in, IBA (6):
Porcn, Mboat7, Mboat2, Mboat4, Lpcat3, Mboat1

Further genes annotated to more specific terms (165):
Cyp2c65, Mtmr9, Lep, Samd1, Ech1, Hao1, Echdc1, Aloxe3, Acadvl, Plpp4, Inpp5j, Adipor2, Bpnt2, Hsd17b4, Acox3, Eci1, Mtmr3, Mtmr7, Hao2, Abcd2, Por, Prkaa1, Cyp2c40, Slc27a2, Inpp5e,
Plpp5, Acad12, Adipoq, Ppard, Cyp2c67, Dgkg, Cygb, Cyp1a1, Pex13, Sesn2, Inppl1, Inpp5f, Adh7, Pten, Bdh2, Cyp3a41a, Inpp5k, Dgka, Mtmr4, C1qtnf9, Adh5, Etfdh, Hacl1, Hadhb, Pex5,
Dgkd, Plpp1, Rnf213, Pparg, Pex7, Cyp4f18, Plpp2, Adipor1, Impa1, Acad11, Abcd4, Auh, Eci2, Etfb, Acat1, Scp2, Cyp2c68, Mapk14, Acacb, Inpp5d, Mtm1, Inpp4b, Alox12, Ephx2, Plpp6,
Plppr5, Alox5, Hacl2, Cpt1b, Abcc9, Acox1, Eci3, Cyp4b1, Dgkb, Cyp3a44, Pla2g7, Plpp3, Alox15, Cyp4f15, Decr1, Abcd3, Inpp1, Agk, Cyp3a16, Plppr3, Cyp2e1, Cpt2, Bpnt1, Hadha, Sacm1l,
Pex2, Acad10, Cpt1a, Ppara, Alox12e, Acoxl, Acaa1b, Cyp3a11, Ehhadh, Pip4p2, Fig4, Abcd1, Ocrl, Hadh, Cyp4v3, Plppr1, Acox2, Sgpp1, Synj2, Mtmr2, Crat, Acaa1a, Cyp2c66, Echs1, Pip4p1,
Plppr4, Phyh, Impa2, Inpp5b, Alox8, Slc25a17, Etfa, Sgpp2, Abcg2, Gcdh, Dgkz, Dgki, Cp, Plppr2, Mlycd, Dgkh, Ivd, Cyp2c54, Hsd17b10, Acsbg2, Crot, Aldh1l2, Acaa2, Acads, Acadm,
Mtln, Dgkq, Fabp1, Adh4, Inpp5a, Synj1, Mtmr1, Cd36, Dgke, Echdc2, Alox12b, Acadl, Mtmr6, Cyp2c69, Blvra
